BUCLIZINE
Homo sapiens, Probes & Drugs

Targets (9):
- ADORA3 (adenosine A3 receptor): biochemical pActivity 4.41
- CHRM1 (cholinergic receptor muscarinic 1): antagonist
- CNR1 (cannabinoid receptor 1): biochemical pActivity 5.75
- GHSR (growth hormone secretagogue receptor): biochemical pActivity 4.52
- HRH1 (histamine receptor H1): antagonist; biochemical pActivity 5.68; drug target
- KCNH2 (potassium voltage-gated channel subfamily H member 2): biochemical pActivity 5.92
- NR1I2 (nuclear receptor subfamily 1 group I member 2): biochemical pActivity 4.76
- OPRK1 (opioid receptor kappa 1): biochemical pActivity 5.1
- PDE4D (phosphodiesterase 4D): biochemical pActivity 4.6
